# ornithine decarboxylase activity

Organism: Candida tropicalis MYA-3404
Source: Gene Ontology annotations
Aspect: molecular function
Evidence codes: IEA electronic annotation

Catalysis of the reaction: L-ornithine + H+ = CO2 + putrescine.

Genes annotated directly (1):
- SPE1 (ornithine decarboxylase): enables, IEA

Identifier: GO:0004586
Parent terms: is a carboxy-lyase activity
